Set: PMC3085878__F3
Species: Homo sapiens
Database: Harmonizome dataset PFOCR Pathway Figure Associations 2024
Description: TLR-induced microbial resistance (Pathway Figure Optical Character Recognition, )
Study: PMC3085878
Link: https://pfocr.wikipathways.org/figures/PMC3085878__F3.html
Set type: pathway
Association: protein-pathway associations extracted from figures in published literature
Measurement: association by literature curation

Genes (22):
- TRAF3 (TNF receptor associated factor 3)
- IRF5 (interferon regulatory factor 5)
- TLR3 (toll like receptor 3)
- TAB1 (TGF-beta activated kinase 1 (MAP3K7) binding protein 1)
- IRAK2 (interleukin 1 receptor associated kinase 2)
- IRAK4 (interleukin 1 receptor associated kinase 4)
- TLR9 (toll like receptor 9)
- IRF1 (interferon regulatory factor 1)
- TAB2 (TGF-beta activated kinase 1 (MAP3K7) binding protein 2)
- TANK (TRAF family member associated NFKB activator)
- TLR8 (toll like receptor 8)
- TLR2 (toll like receptor 2)
- TRAF6 (TNF receptor associated factor 6)
- TLR6 (toll like receptor 6)
- TLR4 (toll like receptor 4)
- TLR7 (toll like receptor 7)
- IRAK1 (interleukin 1 receptor associated kinase 1)
- CD14 (CD14 molecule)
- IRF3 (interferon regulatory factor 3)
- TBK1 (TANK binding kinase 1)
- TLR5 (toll like receptor 5)
- TLR1 (toll like receptor 1)
